microRNA set: GO0032760 positive regulation of tumor necrosis factor production
Species: Homo sapiens
Database: miEAA, miRWalk GO mature

microRNAs (42):
hsa-miR-192-5p hsa-miR-135a-5p hsa-miR-346 hsa-let-7e-5p hsa-miR-15b-5p hsa-miR-26b-5p hsa-miR-195-5p hsa-miR-92a-3p hsa-miR-155-5p hsa-miR-146a-5p hsa-let-7i hsa-miR-1-3p hsa-miR-221-3p hsa-miR-375-3p hsa-miR-193b-3p hsa-miR-22-3p hsa-miR-409-3p hsa-let-7d-5p hsa-miR-484 hsa-miR-145-5p hsa-let-7i-5p hsa-miR-215-5p hsa-miR-7-5p hsa-miR-98-5p hsa-miR-105-5p
hsa-miR-106b-5p hsa-miR-203a-3p hsa-miR-16-5p hsa-miR-214-3p hsa-miR-29b-3p hsa-miR-19b-3p hsa-miR-335-5p hsa-miR-186-5p hsa-miR-21-5p hsa-miR-20a-5p hsa-miR-766-3p hsa-miR-19a-3p hsa-miR-9-5p hsa-miR-148b-3p hsa-miR-15a-5p hsa-miR-124-3p hsa-miR-27a-3p
